Set: 3 methylglutaconic aciduria type V
Species: Homo sapiens
Database: Enrichr library Rare Diseases AutoRIF Gene Lists
Set type: genes associated with a disease
Resource: https://amp.pharm.mssm.edu/geneshot/

Genes (13):
ATP5F1D, AUH, DNAJC19, MGA, OPA3, POLG, RYR1, RYR2, RYR3, SERAC1, SUCLA2, TAFAZZIN, TMEM70
